Organism: Homo sapiens
Source: miEAA, miRTarBase mature

microRNAs (24):
- hsa-miR-1200
- hsa-miR-124-3p
- hsa-miR-1468-3p
- hsa-miR-155-5p
- hsa-miR-192-3p
- hsa-miR-19a-3p
- hsa-miR-19b-3p
- hsa-miR-3074-5p
- hsa-miR-3124-3p
- hsa-miR-3662
- hsa-miR-375-3p
- hsa-miR-378a-5p
- hsa-miR-4711-3p
- hsa-miR-488-3p
- hsa-miR-497-3p
- hsa-miR-500a-5p
- hsa-miR-501-5p
- hsa-miR-510-3p
- hsa-miR-548aj-5p
- hsa-miR-548aw
- hsa-miR-548f-5p
- hsa-miR-548g-5p
- hsa-miR-548x-5p
- hsa-miR-7152-5p

microRNA set: CYP2U1
